# TRPM6

Organism: Homo sapiens
Source: Harmonizome dataset Pathway Commons Protein-Protein Interactions
Set type: interacting protein
Association: protein-protein associations from low-throughput or high-throughput protein-protein interaction data
Measurement: association by data aggregation

transient receptor potential cation channel, subfamily M, member 6. This gene is predominantly expressed in the kidney and colon, and encodes a protein containing an ion channel domain and a protein kinase domain. It is crucial for magnesium homeostasis, and plays an essential role in epithelial magnesium transport and in the active magnesium absorption in the gut and kidney. Mutations in this gene are associated with hypomagnesemia with secondary hypocalcemia. Alternatively spliced transcript variants encoding different isoforms have been noted for this gene. [provided by RefSeq, Apr 2010] (NCBI Entrez Gene Database, 140803)

Genes (102):
TNNI1 VAMP2 MYL9 RHO PPFIA2 ITGB5 MYH3 TPM3 TLN1 TMOD1 MYL6 PPP3CA TNNT3 DMD PPFIA1 DES NFATC2 MYL1 DLG4 NEB PYGM PPP3CB STX1A MYH10 ACTG2
SLC17A7 RIMS1 GRIN2A SORBS3 TNNT1 PXN PPFIA3 LMOD1 MYBPC3 NFATC3 RASGRF2 AKAP9 MYBPC2 CAMK2A TNNC2 MYL2 PPP3R1 SNAP25 TPM1 TCAP MYBPC1 CAMK2B MYL4 PRKCD MYL3
TNNI2 CAMK2D MYH14 TNNT2 PPFIA4 PRKCB MYH11 ACTA2 TPM2 SYT5 GRIN1 PYGB TNNC1 TSPOAP1 RASGRP2 NEFL UNC13B GRIN2B MYL12B GRIN2D PYGL MYH9 TTN GRIN2C ACTN2
CPLX1 CAMK2G MYL6B CALD1 RASGRP1 CNGA1 RASGRP4 CALM1 PRKCZ MYH6 VCL CNGB1 SYT1 STXBP1 RASGRF1 ITGA1 SORBS1 TRPM7 PLA2G4A TNNI3 VIM ACTN3 RAB3A PRKCA NFATC1
MYH8 TPM4

Link: http://www.ncbi.nlm.nih.gov/gene/140803
